Organism: Mus musculus
Source: Mouse Genome Informatics, Mammalian Phenotype annotations of single-gene genotypes

Genes whose perturbation gives this phenotype (46):
- Acan (aggrecan): Acan<cmd-Bc>/Acan<cmd-Bc> PMID:10594233
- Aktip (AKT interacting protein): Fts/Fts PMID:12413903
- Fgf10 (fibroblast growth factor 10): Fgf10<tm1Ska>/Fgf10<tm1Ska> PMID:12388344
- Fgf9 (fibroblast growth factor 9): Fgf9<tm1Zgwg>/Fgf9<tm1Zgwg> PMID:28169396
- Fgfr2 (fibroblast growth factor receptor 2): Fgfr2<tm1.1Dsn>/Fgfr2<tm1.1Dsn> PMID:10631169; Fgfr2<m1Sgg>/Fgfr2<m1Sgg> PMID:20503384
- Flvcr1 (feline leukemia virus subgroup C cellular receptor 1): Flvcr1<tm1.1Jlab>/Flvcr1<tm1.1Jlab> PMID:18258918
- Gdf5 (growth differentiation factor 5): Gdf5<brp>/Gdf5<brp> PMID:908358; Gdf5<bp-J>/Gdf5<bp-J> PMID:10631181; Gdf5<bp-4J>/Gdf5<bp-4J>
- Gpr161 (G protein-coupled receptor 161): Gpr161<tm1Lex>/Gpr161<tm1Lex> PMID:23332756
- Grem1 (gremlin 1, DAN family BMP antagonist): Grem1<tm1Azun>/Grem1<tm1Azun> PMID:15201225
- Hoxa13 (homeobox A13): Hoxa13<tm1Ipc>/Hoxa13<tm1Ipc> PMID:8898214; Hoxa13<tm2Ipc>/Hoxa13<tm2Ipc> PMID:8898214
- Hoxd13 (homeobox D13): Hoxd13<Dyc>/Hoxd13<Dyc> PMID:19546318
- Ift122 (intraflagellar transport 122): Mbd4/Ift122<tm1Abc>/Mbd4/Ift122<tm1Abc> PMID:19000668
- Kif3a (kinesin family member 3A): Kif3a<tm1Gsn>/Kif3a<tm1Gsn> PMID:10220415
- Lmx1b (LIM homeobox transcription factor 1 beta): Lmx1b<tm3(cre/ERT2)Rjo>/Lmx1b<tm3(cre/ERT2)Rjo> PMID:19298015
- Mbd4 (methyl-CpG binding domain protein 4): Mbd4/Ift122<tm1Abc>/Mbd4/Ift122<tm1Abc> PMID:19000668
- Mecom (MDS1 and EVI1 complex locus): Mecom<Jbo>/Mecom<Jbo> PMID:17029558
- Med31 (mediator complex subunit 31): Med31<l11Jus15>/Med31<l11Jus15> PMID:20347762
- Mycn (Mycn proto-oncogene, bHLH transcription factor): Mycn<tm1Knd>/Mycn<tm1Knd> PMID:8404543
- Nabp2 (nucleic acid binding protein 2): Nabp2<tm1.2Nfel>/Nabp2<tm1.2Nfel> PMID:22940690; Nabp2<tm1.2Kkha>/Nabp2<tm1.2Kkha> PMID:23408915
- Pax9 (paired box 9): Pax9<tm1Rbal>/Pax9<tm1Rbal> PMID:9732271
- Pbx4 (pre B cell leukemia homeobox 4): Pbx4<em2Hncs>/Pbx4<em2Hncs> PMID:38230761
- Psen1 (presenilin 1): Psen1<tm1.1Tcs>/Psen1<tm1.1Tcs> PMID:21725313; Psen1<tm1Shn>/Psen1<tm1.1Tcs> PMID:21725313; Psen1<tm1Mpm>/Psen1<tm1Shn> PMID:21725313
- Ptk2 (PTK2 protein tyrosine kinase 2): Ptk2<tm1Heen>/Ptk2<tm1Heen> PMID:19776009
- Rab23 (RAB23, member RAS oncogene family): Rab23<opb>/Rab23<opb> PMID:7720556
- Ror2 (receptor tyrosine kinase-like orphan receptor 2): Ror2<tm1Gdy>/Ror2<tm1Gdy> PMID:10700181; Ror2<tm1Anec>/Ror2<tm1Anec> PMID:18353862
- Rspo2 (R-spondin 2): Rspo2<tm1Nuv>/Rspo2<tm1Nuv> PMID:17904116; Rspo2<tm1Hoka>/Rspo2<tm1Hoka> PMID:18067586
- Runx2 (runt related transcription factor 2): Runx2<tm1Gss>/Runx2<tm1Gss> PMID:11438701
- Sc5d (sterol-C5-desaturase): Sc5d<tm1Fdp>/Sc5d<tm1Fdp> PMID:12812989
- Sfn (stratifin): Sfn<Er>/Sfn<Er> PMID:6746880
- Shh (sonic hedgehog signaling molecule): Shh<tm1Chg>/Shh<tm1Chg> PMID:20386744
- Slc39a1 (solute carrier family 39 (zinc transporter), member 1): Slc39a1<tm1.1Gka>/Slc39a1<tm1.1Gka> PMID:16652366
- Slc39a2 (solute carrier family 39 (zinc transporter), member 2): Slc39a2<tm1Gka>/Slc39a2<tm1Gka> PMID:17506078
- Slk (STE20-like kinase): Slk<Gt(BC0415)Wtsi>/Slk<Gt(BC0415)Wtsi> PMID:24868594
- Sp8 (trans-acting transcription factor 8): Sp8<tm1Aman>/Sp8<tm1Aman> PMID:14597661
- Tbx3 (T-box 3): Tbx3<tm1Pa>/Tbx3<tm1Pa> PMID:12668638
- Tbx4 (T-box 4): Tbx4<tm1.1Kng>/Tbx4<tm1.1Kng> PMID:18579682
- Tcf7l1 (transcription factor 7 like 1 (T cell specific, HMG box)): Tcf7l1<tm1.1Bjme>/Tcf7l1<tm1.1Bjme> PMID:22573616
- Tdg (thymine DNA glycosylase): Tdg<tm1.1Abc>/Tdg<tm1.1Abc> PMID:21722948
- Tmem107 (transmembrane protein 107): Tmem107<schlei>/Tmem107<schlei> PMID:22698544
- Tmem132a (transmembrane protein 132A): Tmem132a<tm1a(KOMP)Wtsi>/Tmem132a<tm1a(KOMP)Wtsi> PMID:39385148
- Trp63 (transformation related protein 63): Trp63<tm1Fmc>/Trp63<tm1Fmc> PMID:10227294; Trp63<tm1Sin>/Trp63<tm1Sin> PMID:22274697
- Tsed: Tsed/Tsed; Tsed/Tsed<+>
- Ttbk2 (tau tubulin kinase 2): Ttbk2<bby>/Ttbk2<bby> PMID:23141541
- Wdr19 (WD repeat domain 19): Wdr19<twto>/Wdr19<twto> PMID:22228095
- Wnt7a (WNT family member 7A): Wnt7a<px-J>/Wnt7a<px-J>
- Xtol: Xtol/Xtol<+>

Further genes annotated to more specific terms (103):
Aldh1a2, Alg10, Alx4, Arid3a, Bhlha9, Bloc1s2, Bmp7, Bmpr1b, Brd7, Casc3, Ccnf, Chd7, Chuk, Cilk1, Cox5b, Cox7c, Cpox, Csnk2a1, Cyp26a1, Dact1, Dbf, Ddrgk1, Dkk1, Dnajc16, Dync2i2,
Elp1, En1, Fbn2, Fbxl19, Fgfr1, Fn1, Fras1, Fuz, Gas1, Gcn1, Gdf11, Gli3, Hacd2, Hand1, Hand2, Hus1, Ift140, Ift88, Ihh, Intu, Irf6, Itgb1, Jag2, jt, Katnb1,
Kif7, Lipt2, Lrp1, Lrp4, Lrp6, Lx, Map4k4, Mdga2, Megf8, Mhdaali23, Mhdaali24, Myo18a, Nog, Nubp2, Ofd1, Os, Osr1, P4ha1, Pbx1, Pcsk5, Piezo1, Pigq, Pitx1, Por, Ps,
Pst, Rab34, Rad51d, Rbl2, Rdh10, Reck, Rexo1, Rpgrip1l, Sall4, Sfrp2, Sirt1, Smo, Smoc1, srn, St14, Stip1, Sufu, T, Tbx15, Tctn2, Togaram1, Ube2f, Uqcc3, Vcl, Vegfa,
Vhl, Wnt3a, Xpl

Phenotype: abnormal limb development
anomaly in the formation of the limbs
Identifier: MP:0006279
Parent terms: is a abnormal limb morphology
Child terms with annotated genes: sirenomelia (6); abnormal embryonic autopod plate morphology (9); abnormal limb bud morphology (94); abnormal digit development (30); abnormal limb paddle morphology (2); delayed limb development (7)
